developmental and epileptic encephalopathy, 81
Homo sapiens, GenCC gene-disease validity submissions

Identifier: MONDO:0032858

Genes (1):
- DMXL2 (Dmx like 2): moderate (autosomal recessive, Ambry Genetics); strong (autosomal recessive, Labcorp Genetics (formerly Invitae)) PMID:30237576 PMID:31688942; limited (autosomal recessive, Laboratory for Molecular Medicine); strong (autosomal recessive, PanelApp Australia) PMID:30237576 PMID:31688942
